Organism: Sus scrofa
Source: Gene Ontology annotations
Aspect: biological process
Evidence codes: IEA electronic annotation; ISS sequence or structural similarity

Genes annotated directly (4):
- CALCR (calcitonin receptor): involved in, IEA
- IAPP (islet amyloid polypeptide): involved in, ISS
- RAMP1 (receptor activity modifying protein 1): involved in, IEA
- RAMP3 (receptor activity modifying protein 3): involved in, IEA

Further genes annotated to more specific terms (1):
RAMP2

GO term: amylin receptor signaling pathway
A G protein-coupled receptor signaling pathway initiated by amylin binding to its receptor on the surface of a target cell, and ending with the regulation of a downstream cellular process.
Identifier: GO:0097647
Synonyms: amilyn receptor signalling pathway
Parent terms: is a calcitonin family receptor signaling pathway
Child terms with annotated genes: amylin receptor 1 signaling pathway (2); amylin receptor 2 signaling pathway (2); amylin receptor 3 signaling pathway (2)
